# MP_ABNORMAL_OTIC_VESICLE_DEVELOPMENT

Organism: Mus musculus
Source: MSigDB 2026.2.Mm, Mammalian Phenotype Ontology

anomaly in the formation of the simple epithelial sac formed from the otic placode that gives rise to the structures of the inner ear

Members (20):
Apaf1, Chd7, Csk, Csnk2a1, Eya1, Fbln1, Fgf3, Fgfr2, Foxc2, Gata3, Gli3, Grb2, Hoxa1, Lmx1a, Mafb, Pax3, Rdh10, Shh, Six1, Vangl2

Exact source: MP:0006030
